Relations of Homo sapiens ICA1L in MSigDB transcription factor motif sets, through Pathway Commons

ICA1L has its expression controlled by ZEB1.